Organism: Homo sapiens
Source: Gene Ontology annotations
Aspect: biological process
Evidence codes: IEA electronic annotation

Genes annotated directly (3):
- MMP19 (matrix metallopeptidase 19): involved in, IEA
- LEP (leptin): involved in, IEA
- MMP2 (matrix metallopeptidase 2): involved in, IEA

Further genes annotated to more specific terms (1):
NRIP1

GO term: ovulation from ovarian follicle
The process leading to the rupture of the follicle, releasing the centrally located oocyte into the oviduct. An example of this is found in Mus musculus.
Identifier: GO:0001542
Parent terms: is a ovulation cycle process; is a ovulation; part of female gonad development
Child terms with annotated genes: ovarian follicle rupture (1)
